# leukotriene D4 catabolic process

Organism: Sus scrofa
Source: Gene Ontology annotations
Aspect: biological process
Evidence codes: IEA electronic annotation; ISS sequence or structural similarity

The chemical reactions and pathways resulting in the breakdown of leukotriene D4.

Genes annotated directly (2):
- DPEP2 (dipeptidase 2): involved in, IEA
- DPEP1 (dipeptidase 1): involved in, IEA; ISS

Identifier: GO:1901749
Synonyms: leukotriene D4 breakdown; leukotriene D4 catabolism; leukotriene D4 degradation
Parent terms: is a leukotriene catabolic process; is a sulfur compound catabolic process; is a icosanoid catabolic process
